ceh-9 (Homeobox protein ceh-9)
Caenorhabditis elegans, GTRD 18.06

Method: at least one ChIP-seq meta-cluster of the factor in the promoter, -1000 to +100 bp from the transcription start site

Bound genes (24):
- apt-9 (ADP-ribosylation factor-binding protein GGA1)
- C51E3.12 (ncRNA)
- C51F7.3 (ncRNA)
- C51F7.4 (ncRNA)
- ceh-9 (Homeobox protein ceh-9)
- egl-3 (Neuroendocrine convertase 2)
- F22F1.6 (ncRNA)
- F22F1.9 (ncRNA)
- F22F1.t6 (tRNA-Met)
- F55F3.9 (ncRNA)
- mrps-28 (Mitochondrial Ribosomal Protein, Small)
- nkb-3 (Sodium/potassium-transporting ATPase subunit beta;putative sodium/potassium-transporting ATPase subunit beta-3)
- sre-23 (Serpentine Receptor, class E (Epsilon))
- T03F7.14 (ncRNA)
- T03F7.8 (ncRNA)
- T04C9.1 (Rho GTPase-activating protein 26;SH3 domain-containing protein)
- T04C9.7 (ncRNA)
- T06C12.16 (ncRNA)
- unc-42 (Homeobox protein unc-42)
- W03C9.9 (ncRNA)
- Y43F8C.22 (ncRNA)
- ZK265.10 (ncRNA)
- ZK994.7 (ncRNA)
- ZK994.t2 (tRNA-Lys)
